type I interferon-mediated signaling pathway
Macaca mulatta, Gene Ontology annotations

The series of molecular signals initiated by type I interferon binding to its receptor on the surface of a target cell, and ending with the regulation of a downstream cellular process, e.g. transcription. Type I interferons include the interferon-alpha, beta, delta, episilon, zeta, kappa, tau, and omega gene families.

Identifier: GO:0060337
Synonyms: type I interferon signaling pathway; type I interferon-activated signaling pathway
Parent terms: is a interferon-mediated signaling pathway; part of cellular response to type I interferon
Aspect: biological process
Evidence codes: IBA biological aspect of ancestor; IEA electronic annotation

Genes annotated directly (2):
- IFNAR2 (interferon alpha and beta receptor subunit 2): involved in, IEA; IBA
- STAT2 (signal transducer and activator of transcription 2): involved in, IEA; IBA

Genes annotated directly: involved in, IBA (18):
- A0A1D5RHF9
- F6ZD87
- F6ZD94
- IFNA10 (interferon, alpha 10)
- IFNA13 (interferon, alpha 13)
- IFNK (interferon kappa)
- LOC106995851 (interferon alpha-6)
- LOC694631 (interferon alpha-1/13)
- LOC697687
- LOC709755 (interferon alpha-8)
- LOC710487 (interferon alpha-14)
- LOC710568 (interferon alpha-4-like)
- LOC710751 (interferon alpha-4-like)
- LOC711329 (interferon omega-1)
- LOC720763 (interferon-induced transmembrane protein 3-like)
- OAS1 (2'-5'-oligoadenylate synthetase 1)
- OAS3 (2'-5'-oligoadenylate synthetase 3)
- OASL (2'-5'-oligoadenylate synthetase like)

Genes annotated directly: involved in, IBA; IEA (6):
- STAT1 (signal transducer and activator of transcription 1)
- JAK1 (Janus kinase 1)
- IFNB1 (interferon beta 1)
- TYK2 (tyrosine kinase 2)
- IFNAR1 (interferon alpha and beta receptor subunit 1)
- OAS2 (2'-5'-oligoadenylate synthetase 2)

Genes annotated directly: involved in, IEA (8):
CR2, IFI27, IRAK1, IRF3, IRF7, MYD88, SIN3A, TRIM65
